Pathway: NAD+ Signalling Pathway (Cancer)
Species: Rattus norvegicus
Database: PathWhiz, Enrichment Map gene sets
Identifier: PW084315
Note: members projected from human orthologs

Genes (8):
- Aifm2 (AIF family member 2, ferroptosis suppressor)
- Cd38 (CD38 molecule)
- Nampt (nicotinamide phosphoribosyltransferase)
- Nmnat1 (nicotinamide nucleotide adenylyltransferase 1)
- Nmnat2 (nicotinamide nucleotide adenylyltransferase 2)
- Nqo1 (NAD(P)H quinone dehydrogenase 1)
- Sirt1 (sirtuin 1)
- Tp53 (tumor protein p53)
